inner ear receptor cell stereocilium organization
Homo sapiens, Gene Ontology annotations

A process that is carried out at the cellular level which results in the assembly, arrangement of constituent parts, or disassembly of a stereocilium. A stereocilium is an actin-based protrusion from the apical surface of inner ear receptor cells.

Identifier: GO:0060122
Synonyms: inner ear hair cell receptor stereocilium organization; inner ear receptor stereocilium organisation
Parent terms: is a neuron projection development; part of inner ear receptor cell development
Child terms with annotated genes: auditory receptor cell stereocilium organization (10); vestibular receptor cell stereocilium organization (1); stereocilium maintenance (2)
Aspect: biological process
Evidence codes: IBA biological aspect of ancestor; IEA electronic annotation; ISS sequence or structural similarity

Genes annotated directly (7):
- GRXCR1 (glutaredoxin and cysteine rich domain containing 1): involved in, ISS; IBA; IEA
- OTOGL (otogelin like): acts upstream of or within, ISS
- WHRN (whirlin): involved in, ISS; IEA
- ADGRV1 (adhesion G protein-coupled receptor V1): acts upstream of or within, ISS
- IFT88 (intraflagellar transport 88): involved in, IBA
- TSKU (tsukushi, small leucine rich proteoglycan): involved in, ISS; IEA
- USH1C (USH1 protein network component harmonin): involved in, ISS; IBA

Further genes annotated to more specific terms (9):
MYO3B, PLS1, SOD1, ANKRD24, TPRN, PDZD7, CLRN2, REST, STRC
